Organism: Homo sapiens
Source: DSigDB
Evidence: PubChem bioassay activity

Targets (53):
- ABL1 (ABL proto-oncogene 1, non-receptor tyrosine kinase)
- ALDH1A1 (aldehyde dehydrogenase 1 family member A1): Potency 3.5481 uM; Potency 8.9125 uM; Potency 12.5893 uM
- ALOX15 (arachidonate 15-lipoxygenase): Potency 1.5849 uM; Potency 2.5119 uM
- ALPG (alkaline phosphatase, germ cell): EC50_Mean 32.3 uM
- ALPL (alkaline phosphatase, biomineralization associated): IC50_Mean 33.2 uM
- APOBEC3A (apolipoprotein B mRNA editing enzyme catalytic subunit 3A): IC50_Mean 17.5 uM
- APOBEC3G (apolipoprotein B mRNA editing enzyme catalytic subunit 3G): IC50_Mean 2.39 uM
- BAZ2B (bromodomain adjacent to zinc finger domain 2B): Potency 22.3872 uM
- BLM (BLM RecQ like helicase): Potency 14.1254 uM
- CASP6 (caspase 6): AC50_uM 0.461 uM
- CBX1 (chromobox 1): Potency 14.1254 uM
- CLK3 (CDC like kinase 3)
- CYP1A2 (cytochrome P450 family 1 subfamily A member 2)
- CYP2C19 (cytochrome P450 family 2 subfamily C member 19): Potency 10.0 uM
- CYP2C9 (cytochrome P450 family 2 subfamily C member 9): Potency 10.0 uM; Potency 12.5893 uM
- EHMT2 (euchromatic histone lysine methyltransferase 2): Potency 0.5623 uM; Potency 1.6834 uM; Potency 1.9953 uM; Potency 2.8184 uM
- ESR1 (estrogen receptor 1)
- EZH2 (enhancer of zeste 2 polycomb repressive complex 2 subunit)
- FEN1 (flap structure-specific endonuclease 1): Potency 1.0 uM; Potency 1.4125 uM; Potency 1.5003 uM; Potency 2.2387 uM
- FGF22 (fibroblast growth factor 22): AbsAC1_uM 4.37 uM
- GFER (growth factor, augmenter of liver regeneration)
- GLS (glutaminase): Potency 3.9811 uM
- GSK3A (glycogen synthase kinase 3 alpha): AC50_uM 4.133 uM
- GSTO1 (glutathione S-transferase omega 1)
- HPGD (15-hydroxyprostaglandin dehydrogenase): Potency 7.9433 uM; Potency 10.0 uM; Potency 12.5893 uM
- HSP90AA1 (heat shock protein 90 alpha family class A member 1)
- ITGA4 (integrin subunit alpha 4)
- L3MBTL1 (L3MBTL histone methyl-lysine binding protein 1): Potency 0.15 uM; Potency 0.4467 uM
- MAPT (microtubule associated protein tau): Potency 7.0795 uM; Potency 10.0 uM
- MBD2 (methyl-CpG binding domain protein 2)
- MPHOSPH8 (M-phase phosphoprotein 8): Potency 6.3096 uM; Potency 8.4368 uM
- PAFAH1B2 (platelet activating factor acetylhydrolase 1b catalytic subunit 2)
- PAFAH1B3 (platelet activating factor acetylhydrolase 1b catalytic subunit 3)
- PIM2 (Pim-2 proto-oncogene, serine/threonine kinase)
- PLA2G7 (phospholipase A2 group VII)
- PLK1 (polo like kinase 1): Potency 9.4662 uM
- POLB (DNA polymerase beta): Potency 0.1995 uM
- POLH (DNA polymerase eta): Potency 0.7079 uM; Potency 1.2589 uM; Potency 1.6944 uM
- POLI (DNA polymerase iota): Potency 0.3981 uM; Potency 1.0621 uM; Potency 1.122 uM; Potency 3.1623 uM
- POLK (DNA polymerase kappa): Potency 0.15 uM; Potency 0.2818 uM; Potency 0.2993 uM; Potency 0.8437 uM
- PREPL (prolyl endopeptidase like)
- PRMT1 (protein arginine methyltransferase 1)
- PSIP1 (PC4 and SRSF1 interacting protein 1): IC50 0.75781 uM; IC50 1.14 uM
- RIN1 (Ras and Rab interactor 1)
- RNASEH1 (ribonuclease H1)
- SENP1 (SUMO specific peptidase 1)
- SENP8 (SUMO peptidase family member, NEDD8 specific)
- STK33 (serine/threonine kinase 33): EC50_uM 17.97 uM
- TDP1 (tyrosyl-DNA phosphodiesterase 1): Potency 11.2202 uM; Potency 18.3564 uM
- THPO (thrombopoietin): Potency 10.0 uM
- TRA (T cell receptor alpha locus)
- UHRF1 (ubiquitin like with PHD and ring finger domains 1)
- WRN (WRN RecQ like helicase): Potency 1.122 uM

Compound: myricetin
